disorganized extraembryonic tissue
Mus musculus (genes given as human orthologs), Harmonizome dataset MPO Gene-Phenotype Associations

a lack of the regular arrangement of the membranes involved with the embryo's protection and nutrition (Mammalian Phenotype Ontology, MP_0002582)

Link: http://www.informatics.jax.org/searches/Phat.cgi?id=MP:0002582
Set type: phenotype
Association: gene-phenotype associations from phenotyping studies of knockout mice
Measurement: association by various assays depending on phenotype

Genes (19):
- ACVR1B (activin A receptor type 1B)
- ARC (activity regulated cytoskeleton associated protein)
- BMPR2 (bone morphogenetic protein receptor type 2)
- BRCA1 (BRCA1 DNA repair associated)
- CUL3 (cullin 3)
- CUL4B (cullin 4B)
- DAB2 (DAB adaptor protein 2)
- GINS1 (GINS complex subunit 1)
- HNF1B (HNF1 homeobox B)
- HTT (huntingtin)
- MAPK1 (mitogen-activated protein kinase 1)
- NANOG (Nanog homeobox)
- NF2 (NF2, moesin-ezrin-radixin like (MERLIN) tumor suppressor)
- POFUT2 (protein O-fucosyltransferase 2)
- SMAD4 (SMAD family member 4)
- TFAP2C (transcription factor AP-2 gamma)
- TLN1 (talin 1)
- TSG101 (tumor susceptibility 101)
- UGCG (UDP-glucose ceramide glucosyltransferase)
